# LHX9

Organism: Homo sapiens
Source: Harmonizome dataset JASPAR Predicted Human Transcription Factor Targets 2025
Set type: transcription factor
Association: target gene-transcription factor associations predicted using known transcription factor binding site motifs
Measurement: association by computational motif search

LIM homeobox 9. This gene encodes a member of the LIM homeobox gene family of developmentally expressed transcription factors. The encoded protein contains a homeodomain and two cysteine-rich zinc-binding LIM domains involved in protein-protein interactions. The protein is highly similar to a mouse protein that causes gonadal agenesis when inactivated, suggesting a role in gonadal development. Alternative splicing results in multiple transcript variants. [provided by RefSeq, Jul 2008] (NCBI Entrez Gene Database, 56956)

Genes (1711):
AKAP17A, H4C15, OR4K17, PRR20E, LIPI, COPS2, OPN1MW3, TAAR8, SCPPPQ1, CD200R1, PP2D1, H3C7, ITGA10, API5, OR4Q3, TRAFD1, OR5AL1, CPA4, EVI5, DDI2, ZNF117, ERV3-1, KIF2B, DOT1L, OR2L5,
SLC15A5, SLC5A12, OR5AR1, CCDC172, OR4K5, KLB, CD163, DDX60L, GRID2, TUSC3, H2BC4, METAP2, GPR141, CMKLR2, ZFAND2B, OR8H2, HTR3E, SPRYD4, OR8U1, HECA, SMARCAD1, WDR76, CST8, ZNF519, SRI,
ETFRF1, FGF12, OR2L13, ZFHX4, CPNE2, LYG2, OR10K2, UBN2, OR5L2, KIAA0408, FCRLB, OR10AG1, PMF1-BGLAP, GABRA1, DUXB, OR10G8, IGSF5, RBM33-DT, ACSS3, CHGA, NPVF, ARHGEF26, OMD, OR10R2, SLC25A46,
SLC26A3, DBR1, CDC14A, SNRPN, DORIP1, ARTN, TRIM6-TRIM34, MAGT1, STX19, EPYC, OR6N1, ASMT, PGC, OR5AC2, OR1L4, CXCL10, OR1Q1, TDRD15, OR4E2, DLC1, ZMPSTE24, OR10K1, DEFB130A, MRPL48, SMTN,
DUSP28, GOLGA1, DTHD1, MINDY2, ETFBKMT, MFAP1, OR8S1, FCER1A, NME9, PDK4, CTR9, DNAI7, MS4A1, MYH1, SOSTDC1, UBA3, VPS72, ETNK1, RNLS, CPA5, PDE8B, MPV17L, PRPSAP2, DEFB130B, CUBN,
PSMA7, FRMPD4, MEF2C, UFM1, ZNF784, GOLGA8N, RFPL4AL1, ZNF728, MYH15, NIPSNAP3A, DEFB107B, FAABTP, ELMOD1, ANKUB1, RIPOR1, TAS2R10, COL14A1, OR4K2, CYP7A1, SFTA2, ZC3HAV1, RRAGB, VCX3B, HLA-DQB2, RRH,
ATP12A, ZNF664, OR1C1, ALG10B, FABP9, KRTAP22-2, HRNR, POLR1A, OR4C6, MMP12, OTOL1, HYAL4, GTPBP1, COL28A1, TRIM49D2, FABP2, CLEC17A, L3MBTL1, ADH7, TPBG, MALRD1, SEMA3C, VDAC2, YY2, PCDHA10,
GFRA1, TRPA1, CLEC7A, GPR21, DMXL1, SPTA1, NKAPD1, ZCCHC13, GYS2, ST8SIA5, GRWD1, NEO1, EYS, OR5H6, MACC1, AGPAT5, TAX1BP1, DEFB112, DSCAM, ABCA10, KCTD6, RBM27, NEBL, RAPGEF3, IFNE,
VWA2, CTAGE8, CRYBG1, OR2L8, UPF1, MIURF, PRR23D2, GPHRA, SPATA9, ERMN, ATXN7L3B, DAND5, NAALAD2, TAS2R9, MAGOHB, OR5D18, DCTN3, CCDC175, CDK10, ANKEF1, TMPRSS4, OR4N5, OR14L1, CD1E, CFAP126,
NRXN1, RFPL1, OR6C65, MSS51, USP43, MYH8, SACS, LYPLAL1, AGR2, FMN2, OR5D16, PNKD, SAMD9, NUP214, GTF2H2C, FKBP7, CLDN18, MAGED4, ARHGEF7, GABPA, PPM1A, TATDN2, ZMAT4, CLCN5, FNDC7,
OR5L1, SLC38A1, ZBBX, PITRM1, DEFB114, LUZP2, APBB1IP, IMMP1L, PTP4A1, TNPO1, SPRY1, GSTA1, GSTA2, IGSF6, LHX8, OR13G1, LGALS9C, FOXC2, TSPAN6, GJE1, MIPEP, BRINP2, IL38, FAM47E-STBD1, ZNF596,
H4C7, OR10A3, FGL1, LRRC69, LRRN3, PEX7, OR10G3, ABCB1, FYCO1, ZRANB1, CAPN7, ASB14, MSR1, SEMA4B, TRIM64, IQCJ, TMED7-TICAM2, SZT2, MED8, CD200R1L, RFPL4A, CACNG8, TRIP4, PCLAF, SLC22A7,
METTL2B, SLC35G1, OR4F17, GMNC, OR9K2, ASB11, ERMP1, CATSPERB, DMAC1, OR5I1, CETN3, DLAT, BAZ1A, CNTNAP2, GABRG1, OR56B2, PLN, GPA33, CRYAB, STRADB, TMEM126A, OR2G6, FPR1, ESM1, CTIF,
CSNK2A2IP, ZBTB8A, PFKM, COL4A6, COL4A5, ANO3, BMP10, FKBP14, OR2L3, OR4K14, CCDC54, KRTAP21-2, ZNF737, LY86, TRAPPC3L, TSPAN33, ZNF195, OR8K1, HECTD2, ZKSCAN3, GPR87, OR8B3, SMC4, OR4L1, NOX3,
GFRAL, FETUB, GOLGA8T, GOLGA8H, GOLGA8J, RNASE9, GYPE, IGSF23, SCYL2, GNG11, NDEL1, C6orf89, CRB1, ENTHD1, BUB1B-PAK6, CASP4, PM20D2, EHF, AGR3, TRIM40, ABRACL, OR2A1, MFN1, CR2, ZNF124,
SLC24A4, PMEL, PCDHGB3, OR7C2, OR4N4, ZNF536, TMEM225B, LPAR4, CASP10, SLC9A4, TAS2R39, RGS1, DEFB110, ALG13, CREB5, OR2AP1, MAPRE2, IL17F, PTPRC, OR52N4, KRTAP15-1, HLA-DMB, SLC11A2, OR6K6, PTPRZ1,
TRIM74, OAZ3, TMPRSS11D, INVS, POP5, TFEC, SPDYE8, TGFB1I1, ALMS1, CENPF, OR9I1, APOOL, CLDN12, C8B, MPG, SLCO1B1, KRT24, CTNNB1, SMARCA4, PRAMEF26, FMO4, ITFG1, ADAM20, ABCA6, PCYOX1,
CNOT2, SUGCT, OR7A5, OR7C1, COPS3, DEFB105A, GDA, CYLC2, CERKL, OR52A1, IMPG1, KLHL41, GLIS3, KRT23, CCDC152, OR2A14, ERCC1, TMEM176B, C3AR1, PM20D1, GLMN, MRNIP, OSTN, PRKG1, POSTN,
TRIM49C, VLDLR, BDNF, PREX2, NME5, OR6C2, BDH1, MYL7, CD300E, SPINT4, NNT, OR6C6, RFTN2, PAMR1, TM4SF4, TMPRSS11A, CYLD, HEY2, DCTN6, SMU1, NPFFR2, ROCK2, DYRK1A, INPP4A, SPAST,
CEACAM21, KRTAP4-4, MID2, MYPN, FMO3, NDST4, COQ10B, OR2T33, AP1AR, APOH, ANO5, OR2M3, ADH6, UBE2E3, GALNT5, OR13D1, AKR1C1, TARP, PCDHGA2, JAGN1, KRTAP6-2, HJV, DTNA, OR2G3, SLAMF7,
B4GALNT2, ADAMTS19, FUNDC2, OR4P4, HAO1, NECTIN3, CDC37L1, UGT2A2, HSD17B12, OR2J3, PRMT1, ASB15, OR2M2, KLRF1, CACYBP, TAS2R3, DHDH, TMEM244, ZBED1, STK31, OR8G1, PIH1D2, SOAT1, MPP2, TIPARP,
TFAP2D, PRODH2, COX7A2L, VN1R5, PCDHB6, FOXN3, IFT88, CCL18, H2BN1, ATP13A5, OR6C3, PLXNA4, PDHX, IFIT1, PSMC2, FTCDNL1, MARCKS, BTNL2, GABRR3, ITGA1, PELO, KCNJ16, TMEM167B, DPPA4, WDTC1,
RAB11A, HOOK3, ACRV1, PRAMEF9, PCCB, NFKBIZ, KCNMB3, OSTC, AOC2, TAFA4, PAGE5, TEX50, FAM47C, GNAT3, IBSP, NAXE, PCDHA1, GOLGA8B, TDO2, TRIML2, HSD17B11, YPEL5, ADGRL2, TMEM156, DEPTOR,
GASK1A, LEAP2, OR56B4, RAD54L, TBC1D13, SEH1L, CNGA3, CYLC1, FPGT-TNNI3K, SCGB2A2, OR4C15, MRPL3, ROS1, DYTN, NPL, PHF24, CISD1, DEFB113, OR13C5, HNRNPM, OR13C2, GCM1, RAB3C, GP6, GPR160,
ATXN3L, WDR3, POT1, LRRC37A2, ATL1, RPS24, MAF1, RNF10, TMPRSS11F, AICDA, MNAT1, TMPRSS11B, ICE1, OR7D4, IL18RAP, TCHHL1, APH1B, OTX1, CDH19, IFI35, SUMF1, ACSM2A, BPHL, TIGAR, RHAG,
RBM14-RBM4, EOMES, DRD3, RPL36, SLC25A24, ATP10B, C1QTNF1, CEP44, NFIA, RNF185, SPATA45, LCE1D, ARL4D, OR7E24, PLSCR3, RAB25, CRB3, LCE3C, PPM1B, NFATC2IP, RPS23, VCL, CYP3A7-CYP3A51P, DEFB108B, GALNT1,
ZFC3H1, KLC3, TANK, GTF2IRD1, LRRC39, CCDC144A, OXT, TPCN1, CCL25, P2RY8, DRC10, SCO1, OR8H3, GRIA1, SAMD9L, LRRC70, DLX1, CHCHD2, CDKL4, CSN1S1, DUSP12, CXXC4, SALL4, DBF4B, TDRKH,
STAM, HESX1, REPIN1, TAAR9, TRPM8, IFNAR1, SLCO1B3, ASB4, VANGL2, ZFP37, CRYGS, WDCP, UNCX, CLPSL1, OR6Y1, ILDR2, MAEL, SERPINC1, FAM216B, NDNF, SSU72L6, RMDN2, OR4M2B, CHD1L, OR13C4,
IMP4, EED, FAM240B, PIN4, GPR52, CRISP2, REXO2, CLDN14, OR5T3, RNASEL, TBL1X, LEKR1, OCLN, PCDHGA3, AGBL5, TUT7, TPX2, OR2L2, POLM, LCE1F, POLR1B, LYRM7, ZSCAN30, ZBED3, GABRG2,
SNX12, KCNJ2, GLYATL3, ERC2, TNFAIP3, GIMAP2, PLXNC1, TMEM63B, GGA1, SLC38A9, FERMT3, HLA-DOB, ZNF879, ELK4, HTN3, AP5M1, MTR, PSKH2, SAYSD1, RNF133, OR4S2, LDB2, GPRC6A, PRKG2, GUCY2D,
UGT1A3, TYRO3, GNAO1, UGT1A4, PRKCH, GNE, DEFB103A, B3GNT4, AK5, OR2T11, OR5F1, USP18, PPP1R36, BMPER, RNF222, SPATA13, RNF125, METTL2A, RNASE7, GNG12, VSIG2, SCHIP1, ZNF410, CSDC2, NIT1,
ADAM2, TMPO, ECM2, MRFAP1L1, PARP1, PFDN2, ERMARD, IL17RD, ABCA9, LAMA4, DPP6, DYNLT2, CDC42EP3, POLR3F, GZMH, GCG, FANCC, FAM240A, TSPAN19, SULT1E1, LRRIQ1, ITGAV, KRTAP2-2, PCDH10, OR13A1,
RBMX, TMEM218, IL31RA, MYOT, OR9Q2, LRRTM3, ZNF681, GJA8, PTPRQ, CHIC1, PRR27, ADAD1, OR4N2, SIN3A, PRSS56, HGD, STARD3NL, NDUFA8, STS, THADA, PALMD, KLRC1, OOSP1, KIAA1586, CENPVL1,
MYRFL, ELP4, HERC5, RNASE12, NR3C1, IL15, MSRB3, SPATA6L, KMT5C, FANCB, MOSPD2, RTRAF, LINC02610, ANKS1A, DNAJB4, TAF11, DDR2, FCGR1A, MRPL9, SHLD1, ITPRID1, SLMAP, PAG1, ZNF670, SELENOI,
MGP, RARS2, ORC3, MANEA, KRTAP22-1, H2AP, GLIPR1, PTHLH, PROSER1, NPAT, SS18L2, WFDC11, KLHL28, OSBPL9, CABS1, TAS2R7, CDK5RAP3, ATM, SLC25A5, TMEM202, OR14J1, GSTA5, PCGF6, NKAPL, DNM3,
FAM177B, PROP1, FLG2, S100G, OR2D3, TOR1AIP1, SLC9A9, OR4N4C, IMPG2, CCL15, TRIM48, FAM221A, MOCS2, TCIM, CAV2, ATG10, EMB, SLITRK5, FSTL5, EIF4H, PI3, GJA9, CYRIA, ZNF304, ARL6IP6,
CD9, LOC101928965, TRIM51, HSPB3, ZNF738, OR14A2, DHX30, EIF4G1, ZNF559, TPTE, AIMP1, OR10H4, LITAFD, NOCT, SMIM18, IL12B, S1PR1, ARID1B, SEPTIN14, TRIM50, FAM47B, NSG1, OR1L6, ASB12, PTX3,
STAC, RSPH14, DDIAS, LMNTD1, SPRR2E, SQOR, RUBCNL, TRIM22, NBPF19, SLC13A1, BCAS4, NUP133, ADAMTS13, IL33, BLK, GLYAT, DCBLD1, OR11H7, LURAP1L, XKR9, LDHB, LACTB2, CD2AP, OTP, PCDHGA7,
DEFB119, RASSF6, OPN5, BRD3OS, NFATC4, XPOT, PAK4, GMNN, CR1, ZNF267, MSL3B, OR5D3, PITPNC1, CELA2B, WFDC10A, AKAP1, AGXT, ACSM4, NPIPB11, ZNF585A, MTG1, OR51T1, GSPT2, TOGARAM2, PITX2,
PRPS1L1, EVA1A, NANS, MANBAL, DHRS9, DDX27, TRIM13, RYR1, RPS8, NR2F2, BCS1L, CFHR3, TFAP2B, ACAD10, CDC73, IDO2, MTFP1, TRPC1, SCN3A, CCR2, AMTN, LECT2, STAT2, PRXL2A, SLC35F4,
RPTN, TCEANC, ZCCHC8, TCERG1, COX6C, BCAS2, MRO, PCDHA5, MSX2, HMSD, PTN, LCOR, OR6M1, UGT1A5, CCDC196, IQCF1, TMEM165, UQCRHL, PYROXD1, RBL1, ZPBP, MAP3K11, TBK1, ACY3, EIF5,
MED7, SLC22A14, NUDCD1, VAPB, SLITRK4, EHHADH, OR5M3, OR4D10, SDC2, SORBS2, BPIFB6, NMUR2, COLEC10, PABPC5, PBRM1, COX15, RCC1, MARCHF2, RWDD2A, ZC3HC1, FBXO36, OR5M1, AAR2, FDCSP, GALNT18,
CTLA4, KRTAP4-8, TNNC1, ICOS, PPIG, MYH4, GABRR2, CACNA1D, MON1B, NEDD1, ANTXRL, MROH2B, CNGB3, VPS45, OR12D2, TNFSF15, DNAJC8, IFT22, EVI2B, UBQLNL, WWTR1, MORF4L2, SPATA31F1, NUP155, SWT1,
ADPRM, ZNF396, CLEC12B, HLA-B, FUT2, GLRB, FBXO45, ZNF677, NEUROD6, MC2R, CPLX4, ASPN, FOLR2, CCZ1B, ZNF107, CORT, ABCC9, MBNL1, LCMT1, PAPOLG, INPP1, KCTD20, PXT1, PIGT, MUC3B,
TYR, PRP4K, CCDC7, PLGLB1, IL5, GORAB, OR10Z1, SMIM35, EPC1, TRIM39, MPZL3, CDC42SE2, FOXO4, ZNF235, EPB41L1, ZNF417, ZFP30, CTC1, SLC14A1, PFAS, SGPP2, GUCA1C, SPATA7, CD83, THSD1,
MYO1A, RASSF3, VPS26A, TSGA13, NSMCE1, LRIT3, XIRP2, PCDHA11, LPGAT1, TRDN, A4GNT, PCDHGA9, UPK1B, PLCL1, CLRN3, SYNM, HSFY1, TSHZ1, PLGLB2, IFNG, KLRC2, KCNN4, CFAP91, PIK3C3, DPY19L4,
FCRLA, HHAT, TMEM53, FABP12, ZNF551, MNS1, SLC25A44, PLIN4, SPSB1, LTBP4, STIL, CNOT8, SATB2, FBN2, TBX5, OR4Q2, OR14C36, PRRC2C, IL33R, IL18R1, TUBB6, AP1M1, RALGAPB, NUP107, SLC27A2,
KRTAP20-2, EXOSC10, ZNF91, BPIFC, STEAP2, RALGPS2, IL20RB, KCTD3, TTC8, MYH10, TSLIG3B, WFDC3, OR5T1, SEC24C, DNTTIP1, SCG3, SULT1B1, H3-3A, TNP1, PLEKHF2, EPGN, JAM3, SP140, SYNGAP1, OR52P1,
MYCN, TRMU, SMR3B, CT83, SNRNP70, CRYGC, ZCRB1, TENT2, RPS6KB1, TUBD1, OR52J3, DEFB109B, ADAM28, SHROOM3, FBXO38, AFF1, HSD3B2, NEUROD1, UFL1, HTR3B, RARS1, IFT54, EQTN, RBMXL2, ARHGAP24,
CFAP65, HFE, TEK, TRAK2, H3C13, SNTG1, LMO1, ACSF3, FCRL5, PBOV1, TMC5, PATE4, MTUS2, NDUFAF5, CSRP3, INO80B, GEMIN8, SGMS2, SNX7, BARHL1, FZD6, ROBO2, CDK7, SGK3, SERPINA7,
MMP1, PPP4R4, KRTAP4-9, OR52B6, LOC100996750, CPHXL, WDR11, B4GALT3, PLEKHA6, DYNC2H1, SEMA6A, CA1, AGAP4, FABP7, CLEC12A, DUXA, LRIF1, HSD17B2, TAF7, MRGPRX3, HYDIN, B3GALT5, DOK5, RIPK2, DPH2,
LGALS3, HIF1AN, PLPPR5, SEC61A1, ARMCX3, SYK, ISCU, TMEM39A, POGLUT1, GARIN1B, P2RY12, SCFD1, KRTAP19-5, PSMA4, SDCBP, VMA21, KLHL12, IL18, BTN3A3, ZNF445, MRPL19, OR6N2, DAPK1, MPHOSPH8, MEI4,
ANKRD44, OR51F1, FKTN, KLF7, ALOX15B, UBR3, PBX1, NPIPA5, OR51L1, OR2A7, CBLN2, ATG7, CYP2C8, OTOR, TNRC18, NCAM1, BMP4, RBM46, SERPING1, NPIPB7, INSL5, TMPRSS15, TRPC7, PYDC2, RBBP6,
CAPN11, TRIM51G, PHF3, NLRP1, PIK3C2G, PCDHB11, CWC22, RPAIN, OR4K13, LY6G6F, IRAK2, TMEM144, PLAAT2, FRK, ATOH1, MRPL50, DKK2, KNSTRN, SPAM1, RAB43, DTX4, PRRX1, ZEB2, OR6K3, OR1L3,
PROX1, H2AC11, TRHR, PPID, RPS27, CLCA2, RAC2, EML6, HADHB, KLRC4, SFT2D2, CDIN1, IMMT, TRMT11, HELT, ATF6, ECT2L, TGM5, PCDHA7, UTS2, ADIPOQ, CPAP, ZNF789, CFAP36, OCRL,
BPIFA3, HBZ, PKN2, ARHGAP33, CHAMP1, ISOC1, ZFP2, OR1A2, PRRG4, DLEC1, CNKSR2, TBC1D21, CWC27, AK9, OR10G9, ADH5, RPL6, UBAP1L, OR2B6, ANKFN1, MTIF2, DNAJC12, LARS2, SRPK2, FOSL2,
PTPN11, MEPE, ST8SIA2, NWD1, LMO3, TRNAU1AP, PRAMEF14, MALT1, SRSF8, CLEC9A, SLC38A11, ANGPTL1, CSAG2, RASSF8, SERPINB8, HOXA4, MAT2B, KRTAP13-4, FDX1, ESR2, RPA3, GORASP2, XIAP, NSRP1, METTL25,
BTLA, IL2, SUN2, DNAL4, RRN3, POLR3G, IL17B, OR5A2, SMPDL3A, IFNW1, KLRC4-KLRK1, TRIM77, UPRT, IL1RAPL2, H2AC4, UBASH3B, BRMS1L, FSHR, GP2, KCTD5, UBE2NL, GABRA2, HOXA2, TMC1, CHCHD1,
OR11H4, SSU72L3, ADH1A, BMERB1, AFG1L, RAPGEF2, KRTAP13-1, G6PC3, COG3, OBI1, ABLIM3, SH2D3C, TAS2R8, MED17, EXO5, REG3G, PRPF38B, NOSTRIN, SERTM2, PTCH2, UGT2A1, KGD4, RHCE, CFH, CCDC178,
MS4A2, JMY, CFAP54, C1S, LARP4, UFC1, DEGS1, DMGDH, ENPEP, OR52H1, PLCXD3, SGSM1, NUP205, ARHGEF33, PIP5K1A, PHF11, ANKRD42-DT, KIR2DS4, UPB1, IFITM3, MS4A5, THBS2, UBXN2B, MSANTD5, KYAT1,
ANKAR, OR2J2, MLANA, ZNF674, WASF2, TARBP2, SLC39A12, OR5K3, CYTIP, FAM174A, KRT35, FZD2, PDYN, PPIP5K2, PRPF18, TMEM74, GIN1, TOX4, SCN8A, GRHL2, MYO7B, TXLNA, TLE2, OR3A2, OR1R1,
OR9H1, PLA2G12B, AADAC, SNX10, SFRP4, GRPR, PDSS1, ZNF543, CD19, TGFBR1, SIRPA, SLC19A3, TAF1B, TRAT1, APOBEC1, AMBN, TRIM60, CFAP206, AANAT, WFDC6, TGM3, OR52E4, INSL4, OR3A1, FBXO6,
GPR158, FASLG, PELI2, THAP6, TMEM176A, KRT39, AARSD1, ZBED6, KRTAP27-1, ZC3H11A, CXCL9, SEMA4F, CERS6, TMEM184B, PRRC2B, SYT4, MPZL1, TMEM52B, BIRC3, POU2AF2, PBLD, HNRNPA3, STX8, OR51B6, CFAP52,
IFRD1, MRLN, OTOGL, ZNF766, SLC44A2, CACNB2, TAF6L, NUBPL, CPAMD8, AURKC, PARP15, KAT8, PPIAL4E, AMOTL1, RSL1D1, DAZL, KRTAP4-1, CRIPT, FYB1, PNLIPRP1, RDH13, GALM, NDST1, OR2A42, RNF17,
MIA, VXN, OR56B1, OR6P1, CENPO, F13B, ANXA9, NPIPA2, NPIPA3, GPR22, OR51E2, KHDC4, OR51C1, ZNF485, NREP, RPS26, TPGS1, HDAC4, GTF2F2, BTBD3, RNF11, EPB41L5, DHX40, EBPL, EFR3A,
ACOT6, SAA2, ZNF263, ZG16, ADAM21, RGPD1, ASB17, SYNJ2BP, SYNJ2BP-COX16, RBMS3, CPM, DSG2, GGA2, FGF13, FCGRT, QTRT1, RHNO1, PLPP6, AOPEP, CFAP161, CLDN4, ARL8B, LIMK2, NEU2, NLGN3,
PNPO, MEI1, PCDHGC3, WDR64, GUCA2A, KPLCE, NR5A2, ZNF17, TGIF1, CERS2, MDM4, CORO1A, HORMAD2, ACP5, ATP5F1D, TEX13D, PRAMEF15, SSUH2, FKBP9, EEF1AKMT4-ECE2, SCAF1, FUT1, GNRH1, FGF21, KDM4A,
APOBEC3C, ATP5PB, COPS4, SUB1, JADE1, BCL6, ZNF658, ACTR3B, CAMLG, PCBP4, SH3BGRL, STT3A, NUP85, CCDC9, TRRAP, MAPK15, HLA-E, POTEF, ZFYVE19, DHTKD1, WWC1, HMGN5, SLC28A2, CA14, COX10,
SLC3A1, ARHGEF15, CMTM7, GZMA, TOM1, MTMR14, PCCA, CEP85, ZNF559-ZNF177, USP8, CFAP299

Link: https://ncbi.nlm.nih.gov/gene/56956
